Set: GOBP_ANDROGEN_METABOLIC_PROCESS
Species: Mus musculus
Database: MSigDB 2026.2.Mm, GO biological process
Description: androgen metabolic process
Exact source: GO:0008209

Members (37):
Hsd17b4, Rdh16f2, Hsd17b12, Hsd17b7, Akr1d1, Esr1, Hsd17b11, Cyp19a1, Rdh16, Rdh19, Chst10, Med1, Inhba, Adm, Cyp17a1, Srd5a1, Hsd17b8, Shh, Rdh9, Akr1c14, Hsd3b1, Hsd3b2, Scarb1, Hsd17b2, Wnt4,
Sgpl1, Hsd17b10, Tiparp, Hsd3b6, Rdh1, Srd5a2, Hsd17b3, Hsd3b3, Plekha1, Hsdl1, Spp1, Dhrs9
